Diabetes Mellitus, Type 1
Homo sapiens, Enrichr library PhenGenI Association 2021

Set type: genes mapped to variants associated with a trait
Resource: https://www.ncbi.nlm.nih.gov/gap/phegeni

Genes (235):
ADAD1, ADCY7, ADGRL2, ADRA1B, AGPAT1, AIMP1P2, ALCAM, ALDH7A1P4, ANKRD55, AP4B1-AS1, APOM, ASCL2, ATG16L1, ATP6V1G2-DDX39B, ATP8A2P1, ATXN2L, BACH2, BAG6, BCL2L15, BLTP1, BTNL2, C1QTNF6, C2, C6orf47, CAPSL,
CARD9, CARINH, CCR7, CD226, CD69, CDCA7, CENPW, CEP76, CFB, CLEC16A, CLEC2D, CLECL1, COBL, COLEC10, CRB1, CTLA4, CTRB1, CTRB2, CTSH, CUX2, CYTL1, DAG1, DCLK3, DCTD, DDX39B,
DHFRP2, DNAH2, DXO, EFR3B, ERAP2, ERBB3, F13B, FCRL3, FGF3, FGF4, FGFR3P1, FNBP1, FOSL2, FSTL4, FUT2, GAB3, GBE1, GLIS3, GLRA3, GMEB2, GP2, GPR35, GSDMB, HCG23, HCG26,
HLA-DMB, HLA-DOB, HLA-DQA1, HLA-DQA2, HLA-DQB1, HLA-DQB2, HLA-DRA, HLA-DRB1, HLA-DRB5, HLA-DRB9, HLA-S, HLA-Z, HNRNPA1P41, HNRNPA3P8, HPSE2, HSPA1B, HSPA1L, IFIH1, IGF2, IGF2-AS, IKZF4, IL10, IL2, IL21-AS1, IL23R,
IL25, IL27, IL2RA, IL2RB, IL7R, INS, INS-IGF2, JAK2, JAZF1-AS1, KEAP1, LDHAP1, LIF, LINC00243, LINC00460, LINC00574, LINC00603, LINC00892, LINC00993, LINC01104, LINC01250, LINC01550, LINC02694, LINC02914, LMO7, LOC100294145,
LOC100506457, LOC101929072, LOC102725019, LOC399716, LOC401478, LPAR3, LRRK2, LURAP1L, LURAP1L-AS1, MAGI3, MAPRE1P1, MEG3, MGC27382, MICA, MICB, MIR1305, MIR3135B, MIR4686, MIR4772, MIR6833, MIR934, MSH5, MSH5-SAPCD1, MTCO3P1, NAA25,
NBPF21P, NCOA1, NCR3, NEU1, NKD1, NKX2-3, NOTCH4, NPIPB6, NUPR1, PDE4A, PDK1, PGM1, PHACTR2, PHTF1, PPIAP9, PPT2, PPT2-EGFL8, PRKCQ, PRKD2, PRRC2A, PSMB8, PSMB8-AS1, PTGER4, PTPN2, PTPN22,
RAPGEF4-AS1, RASGRP1, RBM17, RBPJ, RNF5, RNLS, RNU4ATAC2P, RPL12P23, RPL23AP12, RPL32P23, RPL35P6, RPL35P9, RPL36AP13, RPL39P23, RPL5P7, RPS14P1, RPS26, RPS3AP51, RPSAP64, SBK1, SH2B3, SH2D4A, SIRPG, SKAP2, SLC25A28,
SLC25A38P1, SLC44A4, SLC9A4, SMAD3, SMARCE1, SMIM20, SNORD117, SNORD52, SNORD61, SNRPGP7, SORBS1, SRRM1P3, SSTR3, STMN3, SUOX, TAP1, TAP2, TNFSF15, TNP2, TNXB, TRE-CTC12-1, TRIM31, TSBP1, TYK2, UBASH3A,
UMOD, UQCRHP1, VN1R55P, VWA7, WHR1, ZBTB12, ZFP36L1, ZMIZ1, ZNF365, ZPBP2
